tungstate binding
Pseudomonas aeruginosa PAO1, Gene Ontology annotations

Binding to tungstate.

Identifier: GO:1901359
Parent terms: is a anion binding
Aspect: molecular function
Evidence codes: IEA electronic annotation

Genes annotated directly (1):
- modA (molybdenum ABC transporter substrate-binding protein ModA): enables, IEA
